Disease: photosensitivity disease
Species: Xenopus tropicalis
Database: Alliance of Genome Resources disease annotations
Description: Abnormal responses to sunlight or artificial light due to extreme reactivity of light-absorbing molecules in tissues. It refers almost exclusively to skin photosensitivity, including sunburn, reactions due to repeated prolonged exposure in the absence of photosensitizing factors, and reactions requiring photosensitizing factors such as photosensitizing agents and certain diseases. With restricted reference to skin tissue, it does not include photosensitivity of the eye to light, as in photophobia or photosensitive epilepsy.
Identifier: DOID:3159
Synonyms: actinic dermatitis; Actinic Reticuloid Syndrome; Actinic Reticuloid Syndromes; Chronic Actinic Dermatitis; Photodermatitis; Photosensitivity Disorder
Parent terms: is a dermatitis; is a skin disease
Child terms with annotated genes: xeroderma pigmentosum (12); UV-sensitive syndrome (3); Kindler syndrome (3); photosensitive trichothiodystrophy (3)
Evidence codes: IEA electronic annotation

Associated genes (3):
- mhc2-dab (major histocompatibility complex, class II, DA beta): implicated via orthology, IEA based on HLA-DRB1 (Hsa)
- eln1 (tropoelastin 1): marker via orthology, IEA based on ELN (Hsa)
- brd2 (bromodomain containing 2): implicated via orthology, IEA based on BRD2 (Hsa)

Further genes annotated to more specific terms (18):
ddb1, ddb2, ercc1, ercc2, ercc3, ercc4, ercc5, ercc6, ercc8, fermt1, fermt2, fermt3, gtf2h5, polh, terf2, uvssa, xpa, xpc
